Organism: Homo sapiens
Source: Harmonizome dataset GO Cellular Component Annotations 2015
Set type: cellular component

Genes (464):
FZD3, FGFBP1, RAMP3, LRP4, CPM, FERMT2, MSLN, FAM89B, ANO6, WNT5B, SLC26A9, AMBP, GHRHR, CSF1R, DEFB119, FURIN, ADA, ACE2, AMELX, WNT6, CHRNA1, CX3CL1, BMP10, LRPAP1, ADAMTS13,
TNN, ABCC2, IDE, PDIA3, DEFB127, FZD10, HYAL2, TGFBR3, SULF2, FZD9, ADAM9, ITGA8, RTP1, TF, DEFB125, AGRN, NLGN4Y, CNTN2, TMEM8B, KISS1R, CD36, NLGN4X, CLCN3, ROBO1, PDGFRB,
CLEC9A, MXRA8, ADAM10, TFRC, DCSTAMP, TSPAN33, TLR2, SLC46A1, ENPP1, ADCYAP1R1, ATP5F1B, NLGN1, HCST, KCNH5, SRPX, TNFRSF10A, TGFB3, ITGA5, VEGFA, TRPC4, FZD6, ENTPD6, WNT3A, TLN1, PDGFA,
BMPR2, NECTIN2, SCN5A, ADAM2, LPAR1, ADAM17, CCR7, DEFB126, DEFB115, ADAM8, CR1, FZD4, HILPDA, TEK, APOH, HYAL4, ROBO2, PTGFRN, INTU, CD86, HLA-DPA1, FUT4, VAMP8, PSEN2, KCNA1,
SLC1A3, CD38, VAMP7, TREML1, VCAM1, SULF1, ACVR2A, SFRP1, FGFR2, PCSK9, CORIN, RARA, PSEN1, SLC3A2, GRIN2A, PVR, L1CAM, CXCR2, KCNE1, MST1R, FGG, TLR3, FOLR1, CLDND1, CSPG4,
LSAMP, DEFB108B, NTRK2, ITGAM, CRHR2, ACVRL1, CD59, NOD2, ARSB, SLC6A2, ITGA4, BGN, PRLR, CD109, ANTXR1, PLVAP, ADGRV1, AAMP, BMP2, FAS, EMP2, IGLON5, CST8, GP6, PLAU,
ANK3, HSP90AB1, THBD, NLGN3, SLC1A4, PDGFB, CD44, CNTNAP2, DEFB121, KCNE2, STX2, DEFB128, TNFSF4, NTRK1, BSPH1, TYROBP, TMX3, ANGPTL3, NRP1, ACVR1B, RSPO2, ERP29, GRIN2B, CDH1, FCER1A,
LAYN, IL1R1, MAS1, ITGA1, TSPAN32, CD1B, TFPI, RER1, FGF22, LRRTM1, PACC1, ALPP, RTN4R, SFRP4, TNS1, PRNP, DEFB118, ITGA7, SCUBE1, DPP4, PDIA4, THBS1, MPZL1, TRPV2, PPFIA4,
AXL, ITGB5, NCAM1, PLAT, CD63, HLA-DRB1, SYNJ2BP, HLA-DRA, HM13, HMGB1, APMAP, DEFB129, SDC1, VAMP3, TREML2, CCR5, FGFR3, C1QBP, CD53, MET, NLGN2, ADGRF5, DEFB132, CTSG, CAPN5,
PDGFC, CAV3, RC3H2, VAMP5, ERP44, GPRC6A, TGFB1, RTP2, WNT1, ITGAL, GPRC5B, ELANE, PLA2G5, CCR10, IGSF5, TIGIT, ITGAD, LMAN2, SPARC, FZD5, SCARB1, HPN, LDLR, SLC7A11, DEFB134,
SCARA5, ITGB2, ABCA7, IL15, CXCR4, AOC3, CLIC4, TNFRSF12A, APP, USP14, UNC5D, SDC3, CFTR, PLG, CD40, APOA1, NT5E, NFAM1, HSPD1, TNF, RTN4RL1, RPS6KB1, TMEM102, SERPINF2, DEFB131A,
ADAM15, NOTCH2, MELTF, PKD1L3, ADAMTS7, RTN4RL2, CD209, ADGRG2, TNFRSF4, CD58, ERP27, HLA-E, FGB, ITGAV, GREM1, P2RX2, CD1D, VAMP4, ANXA2, ADIPOQ, RAMP2, IQGAP2, SLC46A2, SCUBE3, VASN,
ITGAX, ITGA6, GJD3, PROM2, THSD1, SDC2, PCSK6, ITGB7, CD24, GHR, AREG, NOTCH1, HSPA2, ITGB3, SDC4, DEFB124, KCNH2, ABCB1, SLC39A6, CLEC5A, IGSF3, ITGB1, CD93, TSPAN15, ISLR2,
HLA-DPB1, LRRC8A, BACE1, MICB, CCR9, TPBG, RAMP1, NID2, CD226, FGA, CLMP, GRIN1, WNT5A, ICAM1, FCER1G, ITGA3, MICA, ANXA1, ACKR3, MMP16, SLC9A1, TACR1, ANXA9, CLEC17A, NOTCH4,
MBL2, ART1, TNFRSF10B, SORT1, SHH, LY6D, CD14, ANXA4, TPO, IL1RAPL1, CLEC2D, EPCAM, SLC9A3, DSCAML1, VAMP1, ITGB4, PROCR, CD80, HHIP, C5AR1, PTPRK, PPFIA3, FAM234A, BACE2, IL17RB,
CRYAB, DEFB116, HLA-F, SLC11A2, TGFA, TIMP2, CRIPTO, NPTN, NRXN1, CD74, FZD1, DEFB135, PROM1, P2RY12, ITGA2B, NEGR1, SLITRK6, ITGA2, F3, TRPV4, TNFSF18, RALA, CD2, CALR, EPO,
PTPRT, ATP5IF1, ADGRA2, LIPG, DEFB123, NTM, TNFRSF1A, STX4, EGFR, PLXNB2, ACHE, GRIA1, DIP2A, BST2, PKD2L1, IGF2R, GP1BA, AIMP1, HBEGF, DSG2, DMD, AQP11, DCBLD2, CD46, MIF,
WNT4, FAP, LGALS1, MRC1, SRPX2, TSPAN14, P2RY1, GHSR, STRC, LPAR2, SLC6A1, LPL, NGFR, EPHA2, SLC34A1, OPCML, HNRNPU, ITGB8, WNT7A, CD55, TNR, HJV, HSPA5, ULBP2, LBP,
EPHA4, CYP2W1, HTR3B, NRDC, LRP6, PLA2R1, PLA2G1B, PTPRJ, HMMR, CA4, TSPEAR, FGF10, NDP, PPFIA2

Set: cell surface
The external part of the cell wall and/or plasma membrane. (Gene Ontology, GO_0009986)
Link: http://amigo.geneontology.org/amigo/term/GO:0009986
